# Incontinence

Organism: Homo sapiens
Source: DisGeNET, all sources
Class: Disease or Syndrome

Score below 0.1, mostly text-mined (70):
- KLK3 (kallikrein related peptidase 3)
- CYP19A1 (cytochrome P450 family 19 subfamily A member 1)
- ACE (angiotensin I converting enzyme)
- MSTN (myostatin)
- MTR (5-methyltetrahydrofolate-homocysteine methyltransferase)
- NHS (NHS actin remodeling regulator)
- PLAG1 (PLAG1 zinc finger)
- PROS1 (protein S)
- SGCA (sarcoglycan alpha)
- NPEPPS (aminopeptidase puromycin sensitive)
- PSAT1 (phosphoserine aminotransferase 1)
- ADRA1A (adrenoceptor alpha 1A)
- AHR (aryl hydrocarbon receptor)
- AMD1 (adenosylmethionine decarboxylase 1)
- AMD1P2 (adenosylmethionine decarboxylase 1 pseudogene 2)
- AR (androgen receptor)
- ARSA (arylsulfatase A)
- BGN (biglycan)
- CACNA1A (calcium voltage-gated channel subunit alpha1 A)
- CD36 (CD36 molecule (CD36 blood group))
- CLDN7 (claudin 7)
- CYP17A1 (cytochrome P450 family 17 subfamily A member 1)
- ERBB2 (erb-b2 receptor tyrosine kinase 2)
- ESR1 (estrogen receptor 1)
- FAT1 (FAT atypical cadherin 1)
- GAD1 (glutamate decarboxylase 1)
- GJA5 (gap junction protein alpha 5)
- GPI (glucose-6-phosphate isomerase)
- HTR2A (5-hydroxytryptamine receptor 2A)
- HTR3A (5-hydroxytryptamine receptor 3A)
- IL6 (interleukin 6)
- CXCL8 (C-X-C motif chemokine ligand 8)
- KCNMA1 (potassium calcium-activated channel subfamily M alpha 1)
- LY6E (lymphocyte antigen 6 family member E)
- MPZ (myelin protein zero)
- MSX2 (msh homeobox 2)
- NBL1 (NBL1, DAN family BMP antagonist)
- NGF (nerve growth factor)
- P2RX3 (purinergic receptor P2X 3)
- PARN (poly(A)-specific ribonuclease)
- PITX1 (paired like homeodomain 1)
- PTPRF (protein tyrosine phosphatase receptor type F)
- RRBP1 (ribosome binding protein 1)
- ATXN2 (ataxin 2)
- ATXN8OS (ATXN8 opposite strand lncRNA)
- CXCL12 (C-X-C motif chemokine ligand 12)
- TTR (transthyretin)
- TWIST1 (twist family bHLH transcription factor 1)
- VIP (vasoactive intestinal peptide)
- TRPV1 (transient receptor potential cation channel subfamily V member 1)
- ZNF35 (zinc finger protein 35)
- RHBDL1 (rhomboid like 1)
- CLDN1 (claudin 1)
- WASF2 (WASP family member 2)
- PART1 (prostate androgen-regulated transcript 1)
- ACAD8 (acyl-CoA dehydrogenase family member 8)
- SUFU (SUFU negative regulator of hedgehog signaling)
- DDX4 (DEAD-box helicase 4)
- PGPEP1 (pyroglutamyl-peptidase I)
- TWNK (twinkle mtDNA helicase)
- TRPV4 (transient receptor potential cation channel subfamily V member 4)
- MIXL1 (Mix paired-like homeobox)
- CREB3L1 (cAMP responsive element binding protein 3 like 1)
- NEXN (nexilin F-actin binding protein)
- TWIST2 (twist family bHLH transcription factor 2)
- SHC4 (SHC adaptor protein 4)
- NPS (neuropeptide S)
- PSS (Potocki-Shaffer syndrome)
- OCLN (occludin)
- MICOS10-NBL1 (MICOS10-NBL1 readthrough)

UMLS: C0021167
